# hyposulfatemia with skeletal dysplasia

Organism: Rattus norvegicus
Source: Rat Genome Database disease ontology annotations
Evidence codes: ISO sequence orthology

An inherited metabolic disorder characterized by reduced plasma sulfate levels, increased urinary sulfate excretion, and skeletal dysplasia, including proportionate short stature, epiphyseal abnormalities and metaphyseal flaring, and vertebral irregularities with kyphosis, lordosis, or scoliosis that has material basis in homozygous or compound heterozygous mutation in the SLC13A gene on chromosome 7q31.

Genes annotated directly (1):
- Slc13a1 (solute carrier family 13 member 1): ISO from ClinVar; ISO from OMIM

Identifier: DOID:0070795
Synonyms: HSSD
Parent terms: is a autosomal recessive disease; is a spondyloepimetaphyseal dysplasia; is a inherited metabolic disorder
